# eye photoreceptor cell development (GO:0042462)

Organism: Danio rerio
Source: FishEnrichr library GO Biological Process GeneRIF Predicted zscore
Set type: genes predicted for the term from their co-expression with genes already linked to it

Genes (76):
ahi1, aldh1a2, aplnra, arl6, aspm, bbs7, camk1gb, casp2, cc2d2a, cdc14aa, cdkl1, cep290, cep72, cetn4, cfap298, cfap53, cftr, chrna6, clrn1, crb1, daw1, ddx4, dmrt1, dnaaf11, dnaaf4,
drc4, dzip1l, elavl2, elovl4b, foxj1a, fscn2b, gatd3l, gja10b, gnb1a, gnb5b, gsdf, guca1ab.1, hs3st3l, ift54, ift56, ift88, inab, irag2, itgb8, lrp2a, map9, ndrg1b, nme2a, nptx2a, nrl,
nusap1, opn1lw1, opn1lw2, opn4.1, pax6b, pde6c, pdha1b, pgr, piwil2, prnpa, prok2, racgap1, rbp3, rhol, rnf213a, ruvbl2, sema6d, six3b, six7, slc17a7a, slc2a10, stk36, sycp1, tmem67, ttll3,
unc119a1
